regulation of presynaptic dense core granule exocytosis
Drosophila melanogaster, Gene Ontology annotations

Any process that modulates the frequency, rate or extent of presynaptic dense core granule exocytosis.

Identifier: GO:0099161
Synonyms: regulation of presynaptic dense core vesicle exocytosis
Parent terms: is a presynaptic modulation of chemical synaptic transmission; is a regulation of calcium ion-dependent exocytosis of neurotransmitter; is a regulation of dense core granule exocytosis
Regulates: regulates presynaptic dense core vesicle exocytosis
Aspect: biological process
Evidence codes: IDA direct assay; IMP mutant phenotype

Genes annotated directly (1):
- mop (myopic): involved in, IDA (occurs in neuromuscular junction) PMID:29378961; IMP (occurs in neuromuscular junction) PMID:29378961
